Phenotype: Cavitation of the basal ganglia
Species: Homo sapiens
Database: Human Phenotype Ontology gene annotations
Description: The formation of small cavities in the tissue of the basal ganglia.
Identifier: HP:0007007
Parent terms: is a Abnormal basal ganglia morphology

Genes with this phenotype in their diseases (2):
- FTL (ferritin light chain): neuroferritinopathy (OMIM:606159)
- NOTCH3 (notch receptor 3): autosomal recessive cerebral arteriopathy with subcortical infarcts and leukoencephalopathy 1 (OMIM:621295, 1/1)
